ZNF276 (Homo sapiens): relations recorded in curated interaction databases

ZNF276 interacts with AMIGO1 (BioGRID) [PMID 33961781]; ANKRD28 (BioGRID) [PMID 33961781]; AP1M1 (IntAct/BioGRID) [PMID 32296183]; ATXN1 (IntAct/BioGRID/HPRD) [PMID 16713569, 32814053]; CDC37 (IntAct/BioGRID) [PMID 32296183]; CIB3 (IntAct/BioGRID) [PMID 32296183]; DCAF1 (BioGRID) [PMID 33961781]; DHPS (BioGRID) [PMID 33961781]; ESR2 (BioGRID) [PMID 29509190]; FAM161A (IntAct/BioGRID) [PMID 32296183]; GCC1 (IntAct/BioGRID) [PMID 21516116, 25416956]; H4C1 (BioGRID) [PMID 30804502]; H4C11 (BioGRID) [PMID 30804502]; H4C12 (BioGRID) [PMID 30804502]; H4C13 (BioGRID) [PMID 30804502]; H4C14 (BioGRID) [PMID 30804502]; H4C15 (BioGRID) [PMID 30804502]; H4C16 (BioGRID) [PMID 30804502]; H4C2 (BioGRID) [PMID 30804502]; H4C3 (BioGRID) [PMID 30804502]; H4C4 (BioGRID) [PMID 30804502]; H4C5 (BioGRID) [PMID 30804502]; H4C6 (BioGRID) [PMID 30804502]; H4C8 (BioGRID) [PMID 30804502]; H4C9 (BioGRID) [PMID 30804502].
ZNF276 interacts with LDHAL6B (BioGRID) [PMID 33961781]; MEOX2 (BioGRID) [PMID 32296183]; MORF4L1 (IntAct/BioGRID) [PMID 32296183]; MTCL3 (BioGRID) [PMID 33961781]; NCOR1 (BioGRID) [PMID 33961781]; NOTCH2 (BioGRID) [PMID 33961781]; PBX4 (BioGRID) [PMID 33961781]; PFKFB1 (IntAct/BioGRID) [PMID 32296183]; PICK1 (IntAct/BioGRID) [PMID 32296183]; PPP2R5E (BioGRID) [PMID 33961781]; SEPHS1 (IntAct/BioGRID) [PMID 32296183]; SHCBP1 (BioGRID) [PMID 33961781]; SLC10A1 (BioGRID) [PMID 33961781]; SNRPA1 (IntAct/BioGRID) [PMID 30021884]; TBL1XR1 (BioGRID) [PMID 33961781]; TCEANC (IntAct/BioGRID) [PMID 32296183]; TOP3B (BioGRID) [PMID 35748872]; ZBTB8A (IntAct/BioGRID) [PMID 16189514, 21516116, 25416956, 32296183]; ZBTB8B (HPRD) [PMID 16189514].